ZNF200 (zinc finger protein 200)
Homo sapiens, ChEA3 tissue library, retina

Content: genes co-expressed with the factor in samples of this tissue

Co-expressed genes (300):
TPRXL, PRDM7, ZNF774, FMO5, RP11-47I22.4, RP11-749H20.3, SLC27A5, RP11-167N24.3, EPPIN, AC008072.1, TMEM45A, ANXA13, CYP4F8, TTC34, ARHGAP15, RPS4XP5, PLA2G2D, MOBP, HTN3, CA5A, ADGRF2P, TMCO5B, ABCA9, NANOG, SPN,
PATE2, TNIP3, MTND5P35, EFCAB12, DIPK2B, KIAA2012, HTN1, AP002962.1, RP11-9J18.1, TTC6, MIPOL1, RP11-386I23.1, LINC00680, WFDC12, SPATA6L, TBC1D8B, CNR2, ZNF19, GFI1B, KCNV1, PATE4, BMS1P17, RDH16, ADGRF1, USHBP1,
SULT1C5P, NOX5, TRPM8, SKINT1L, MTND1P15, MTND5P3, CYP4F11, PACRGL, BLOC1S6, AL138479.3, SRARP, LMNTD1, KIR3DX1, CD84, SLC18A1, EFCAB5, TPM3P9, RPL7L1P10, HTRA4, TCAF2, FAM241A, KIR2DL3, TNFRSF9, NEDD4, FCRL3,
RBMY2FP, SULT2A1, IGSF6, LRRC74B, HYKK, C8orf34, SSX2, FRK, IQCF3, FAM181B, APELA, LPAL2, CFAP107, EFCAB3, MUC17, BORCS8, SLC25A45, ASTN2, MTCYBP16, AL356289.1, MTCO1P11, EPS15P1, TCEANC2, SERTAD4BP, RP11-455G16.1,
ZNF26, CHP2, MZB1, MCOLN2, ZDHHC15, AKR1B15, PDE1B, RP5-1063M23.3, RP11-128B16.5, AC004980.9, DPPA4, MTND4P8, SPTA1, LALBA, MTND6P14, MTND5P9, BMS1P8, CRYBB2P1, PGBD4, SLFN12L, INO80C, CCDC30, CSN2, TESPA1, TLR10,
RP11-402K9.1, ABO, SLC19A4P, MAB21L4, WHAMMP3, CHIAP2, LILRB4, MTCO1P51, MTCO3P39, TAMM41, TRPM6, OFCC1, RAD51D, MTND5P27, CTC-281F24.3, FUT1, GADL1, CYP4A11, RP11-307A17.2, SPATA2P1, OR7E94P, KPNA5, CYP2B7P, COL28A1, CYB5R5,
TPTE2P2, RP11-526A4.1, NXNL2, AP005901.1, SLC35E3, WHAMMP2, SPP2, CYP46A1, FCRL2, ATP9B, SULT1B1, MTND4P22, OR2T27, RCSD1, OPRM1, IYD, LDHAL6CP, CYP2C9, MOSPD2, SEL1L2, RP11-536C10.3, KATNAL2, AC079248.1, SPINK9, ADGRF5P1,
KLRD1, ATAD3C, TAC4, NOS1, MTND2P12, FCRL5, ZNF101, IDO2, MAB21L3, ZNF556, MORN3, CCDC169, OR4A14P, SLC2A5, RP11-646I6.3, MTCO2P31, TRGV8, GLIPR1L2, POTEC, BCORP1, SFTPB, PCDHA4, CD3G, DNAH8, PRND,
CTD-2311M21.2, MTND1P20, ADCY10, OLA1P3, ZNF480, ACSM2A, FIRRM, HLA-DQA1, SRD5A1, MTND5P13, ZKSCAN3, OR2A9P, CFAP251, CPN2, LHFPL5, RP4-569D19.5, ZNF788P, CCDC125, FBXO15, ALG14, TAT, RP11-638I8.1, FBXO24, RP11-271K11.5, ANKRD26P1,
KLHL6, NME7, MTND5P24, MORC4, EGR3, FSIP2, SSX3, OR4D9, GYG2P1, WDR93, ATP5PDP1, ATP10B, RP11-846F4.6, ANKRD20A19P, MIA2, C4BPB, IGHV3-16, RP11-814E24.1, HNRNPA1P54, NECTIN4-AS1, SFT2D2, DELEC1, OLR1, SLC52A1, CTC-250P20.1,
ADRB3, ADAMTS4, RP11-226E21.4, RP11-52B19.10, XCR1, FGF13, ELOC, RP11-342M3.2, HELB, RP11-169L17.3, RP11-286N22.8, UMOD, RP11-15J10.8, MARCKSL1P2, XAF1, DEFB116, RP5-1000K24.2, HRG, IL1RAP, KCNJ5, C12orf60, RP11-1003J3.1, GABRP, MTCO3P13, C4orf36,
SHE, CHST12, CLEC9A, PGLYRP4, AC008565.1, FCGR2B, RP11-678L1.1, ORC4, EIF4BP4, AKNAD1, TPCN2, KCNE4, CDH26, GK5, C2orf92, HOXB13, RP11-44D5.1, OR51G1, AC073065.3, MTND5P16, MTND5P32, ACADSB, LCLAT1, AC007875.2, FCAR
